Gene list: MP:0008182 decreased marginal zone B cell number
Species: Mus musculus
Database: Enrichr library MGI Mammalian Phenotype 2017
Set type: genes associated with a phenotype

Genes (45):
Ackr3, Arhgef1, Arid3a, Bach2, Bcl10, Blnk, Cd22, Cd79a, Cdh17, CMAHP, Cog6, Dock10, Dock2, Dock8, Dtx1, Fas, Git2, Hax1, Ighm, Ikzf3, Lyn, Maml1, Mtor, Nedd9, Nfkb1,
Nfkb2, Nfkbia, Notch2, Npy1r, Parp14, Pik3cd, Pnp, Ptpn2, Rela, Rras2, Sash3, Sfn, Siae, Sppl2a, St6gal1, Stk4, Syk, Tlr8, Tnfsf13b, Was
